Organism: Homo sapiens
Source: Enrichr library PFOCR Pathways 2023
Set type: genes read from a pathway figure of a published paper
Resource: https://pfocr.wikipathways.org/

Genes (10):
ZNRF3 FZD6 STAR CYP21A2 CYP11B1 LRP6 CYP21A1 ARMC5 LGR4 CYP11B2

Gene list: PMC4460803 F2
Study: PMC4460803
